nephrotic syndrome type 11
Saccharomyces cerevisiae S288C, Alliance of Genome Resources disease annotations

A familial nephrotic syndrome characterized by onset in the first decade of life of steroid resistant progressive renal disease that has material basis in homozygous or compound heterozygous mutation in the NUP107 gene on chromosome 12q15.

Identifier: DOID:0080385
Synonyms: NPHS11
Parent terms: is a autosomal recessive disease; is a familial nephrotic syndrome
Evidence codes: IEA electronic annotation

Associated genes (1):
- NUP84 (Nup84p): implicated via orthology, IEA based on NUP107 (Hsa)
